microRNA set: G2/M DNA damage checkpoint
Species: Homo sapiens
Database: miEAA, miRPathDB Reactome mature

microRNAs (46):
hsa-miR-624-5p hsa-miR-6839-3p hsa-miR-146a-3p hsa-miR-8057 hsa-miR-3940-5p hsa-miR-663a hsa-miR-6826-5p hsa-miR-4481 hsa-miR-6756-5p hsa-miR-24-3p hsa-miR-138-5p hsa-miR-4745-5p hsa-miR-1296-3p hsa-let-7d-5p hsa-miR-193b-3p hsa-miR-1276 hsa-miR-6744-5p hsa-miR-4304 hsa-miR-34a-5p hsa-miR-30e-3p hsa-let-7e-5p hsa-miR-6770-3p hsa-miR-4748 hsa-miR-4507 hsa-miR-6748-5p
hsa-miR-652-3p hsa-miR-182-5p hsa-miR-215-5p hsa-miR-15a-5p hsa-miR-4464 hsa-miR-31-5p hsa-miR-424-5p hsa-miR-6766-5p hsa-miR-6822-3p hsa-miR-1293 hsa-miR-6802-5p hsa-miR-3127-5p hsa-miR-5693 hsa-miR-98-5p hsa-miR-133a-5p hsa-miR-5004-3p hsa-miR-30a-3p hsa-miR-4766-5p hsa-miR-760 hsa-miR-324-5p hsa-miR-4483
